Organism: Homo sapiens
Source: Gene Ontology annotations
Aspect: cellular component
Further genes annotated only to more specific terms: 671
Evidence codes: IEA electronic annotation

Genes annotated directly (1):
- PTPRC (protein tyrosine phosphatase receptor type C): located in, IEA

GO term: side of membrane
A cellular component consisting of one leaflet of a membrane bilayer and any protein embedded or anchored in it or attached to its surface.
Identifier: GO:0098552
Parent terms: is a cellular anatomical structure; part of membrane
Child terms with annotated genes: external side of plasma membrane (386); cytoplasmic side of membrane (257); lumenal side of membrane (48)
